Set: MP_DECREASED_ASTROCYTE_NUMBER
Species: Mus musculus
Database: MSigDB 2026.2.Mm, Mammalian Phenotype Ontology
Description: reduction in the number of the large neuroglial (macroglial) cells in the central nervous system - the largest and most numerous neuroglial cells in the brain and spinal cord
Exact source: MP:0012066

Members (5):
- Aldh4a1 (aldehyde dehydrogenase 4 family, member A1)
- Folh1 (folate hydrolase 1)
- Gatad2b (GATA zinc finger domain containing 2B)
- Ndrg2 (N-myc downstream regulated gene 2)
- Phf21b (PHD finger protein 21B)
